Set: Human monocytic ehrlichiosis
Species: Homo sapiens
Database: Enrichr library Rare Diseases AutoRIF ARCHS4 Predictions
Set type: genes associated with a disease
Resource: https://amp.pharm.mssm.edu/geneshot/

Genes (200):
ABTB1, ACSL1, ADA2, ADAM8, ADGRE2, ADGRE5, ADORA2A, ALOX5, AMPD3, AOAH, AP5B1, APOBR, AQP9, ARAP1, ARHGAP27, ARHGAP30, ARHGAP45, ARRB2, BCL3, C3AR1, C5AR1, CASP5, CCR1, CCR5, CCRL2,
CD14, CD163, CD300LB, CD4, CD53, CD68, CD86, CEBPB, CFP, CHST11, CHST15, CLEC4E, CLEC7A, CSF1R, CSF2RB, CTSS, CTSZ, CYBA, CYBB, CYTH1, CYTH4, DHX58, DOCK2, DOK3, EFHD2,
EHBP1L1, EHD1, ELF4, ELL, EMILIN2, EVI2B, FCER1G, FCGR2C, FCGRT, FERMT3, FGR, FMNL1, FPR1, FPR2, GBP2, GMIP, GNAI2, GPR84, GPSM3, GRAMD1A, GRN, HCK, HCLS1, HELZ2, HK3,
HLA-A, HLA-B, HLA-E, HRH2, ICAM1, IFI30, IFNGR2, IL10RA, IL17RA, IL6R, IRF1, IRF5, ITGAM, ITGAX, LAPTM5, LCP1, LCP2, LGALS9, LILRA1, LILRA6, LILRB1, LILRB2, LILRB3, LILRB4, LITAF,
LRRC25, LSP1, LYN, MAN2B1, MGAT1, MOB3C, MPEG1, MX2, MYD88, MYO1F, MYO1G, MYO9B, NADK, NCF1, NCF1B, NCF1C, NCF2, NCF4, NCKAP1L, NFAM1, NFKB1, NFKB2, NFKBIE, NINJ1, NLRC4,
NOD2, NPL, OGFR, OSCAR, PFKFB3, PIK3AP1, PIK3R5, PILRA, PLAUR, PLBD1, PLCB2, PLEKHO1, PLEKHO2, PPM1M, PPP1R18, PRKCD, PSAP, PTAFR, PTPN6, PTPRE, PTPRJ, RAPGEF1, RASSF5, RELB, RELT,
RHOG, RIN3, RNF149, RNF19B, RPS6KA1, SBNO2, SECTM1, SH3BP1, SIGLEC1, SIGLEC5, SIGLEC9, SIRPA, SIRPB1, SLC11A1, SLC15A3, SLC43A2, SMAP2, SPI1, SQOR, STAT6, STK40, STX11, STXBP2, TAP1, TBXAS1,
TCIRG1, TGFB1, THEMIS2, TLR1, TLR2, TLR4, TLR8, TMEM127, TNFAIP2, TNFRSF14, TNFRSF1B, TNIP1, TOM1, TRAF1, TREM1, TRIM25, TYMP, TYROBP, UNC93B1, VASP, VAV1, VSIR, WAS, WIPF1, ZC3H12A
